Organism: Rattus norvegicus
Source: Gene Ontology annotations
Aspect: biological process
Evidence codes: IDA direct assay; IEA electronic annotation; IMP mutant phenotype; ISO sequence orthology

Genes annotated directly (4):
- Slc6a20a (solute carrier family 6 member 20a): involved in, IDA (has input alpha-(methylamino)isobutyric acid) PMID:15632147
- Slc6a20b (solute carrier family 6 member 20b): involved in, IDA (has input alpha-(methylamino)isobutyric acid) PMID:15632147
- Slc7a5 (solute carrier family 7 member 5): involved in, IMP (has input L-citrulline; occurs in brain microvascular endothelial cell) PMID:28490336; IEA; ISO
- Slc38a5 (solute carrier family 38, member 5): involved in, IDA PMID:15218073; IDA PMID:22821889

Genes annotated directly: involved in, ISO (10):
Slc16a2, Slc22a2, Slc3a2, Slc47a1, Slc6a13, Slc6a14, Slc6a6, Slc7a1, Slc7a2, Slc7a6

Genes annotated directly: involved in, IEA; ISO (8):
- Ace2 (angiotensin converting enzyme 2)
- Cltrn (collectrin, amino acid transport regulator)
- Slc22a4 (solute carrier family 22 member 4)
- Slc36a1 (solute carrier family 36 member 1)
- Slc6a19 (solute carrier family 6 member 19)
- Slc7a11 (solute carrier family 7 member 11)
- Slc7a7 (solute carrier family 7 member 7)
- Slc7a8 (solute carrier family 7 member 8)

Further genes annotated to more specific terms (25):
Slc38a4, Slc1a4, Cln8, Slc1a5, Lrrc15, Slc1a2, Gfap, Kcnj10, Slc6a5, Slc6a9, Slc38a3, Arl6ip5, Slc38a1, Slc7a4, Slc1a1, Slc7a3, Psen1, Slc6a7, Grm1, Slc1a6, Slc1a3, Slc38a2, Ntsr1, Tspo2, Prkcd

GO term: amino acid import across plasma membrane
The directed movement of an amino acid from outside of a cell, across the plasma membrane and into the cytosol.
Identifier: GO:0089718
Synonyms: amino acid import into cell
Parent terms: is a amino acid transmembrane transport; is a import across plasma membrane
Child terms with annotated genes: D-aspartate import across plasma membrane (6); L-arginine import across plasma membrane (5); L-lysine import across plasma membrane (2); L-ornithine import across plasma membrane (2); L-glutamate import across plasma membrane (12); serine import across plasma membrane (3); L-aspartate import across plasma membrane (6); 5-aminolevulinic acid import across plasma membrane (1); L-leucine import across plasma membrane (5); L-glutamine import across plasma membrane (5); glycine import across plasma membrane (5); L-histidine import across plasma membrane (2); L-asparagine import across plasma membrane (1); L-alanine import across plasma membrane (4); proline import across plasma membrane (3)
